# ESR1 (estrogen receptor 1) (part 7 of 12)

Organism: Homo sapiens
Source: UniBind robust binding sites
Method: ChIP-seq peaks with a well-placed motif match, within 1000 bases of a transcription start site; from most of the collection's experiments

Genes with a site, most supported first, continued:
RN7SL391P, CHD4, ENSG00000285238, TPI1, ENSG00000235868, SNRPCP7, MAGOHB, MANSC1, GPR19, H2AJ, ENSG00000289909, LDHB, ENSG00000285854, KCNJ8, BCAT1, ENSG00000278969, LMNTD1, MRPS35, ENSG00000256377, PTHLH, AC012673.1, DDX11, DDX11-AS1, ENSG00000233381, BICD1-AS1,
TUBB8P4, LINC02963, ASB8, ADCY6, ADCY6-DT, RND1, FKBP11, WNT10B, C1QL4, MCRS1, PRPF40B, BCDIN3D, GPD1, ACVR1B, OR7E47P, HOXC4, ENSG00000289154, PDE1B, SUOX, PIP4K2C, OS9, RNU4-20P, ENSG00000258184, GNS, ENSG00000288591,
IRAK3, ENSG00000236333, LINC02444, E2F7, MIR1252, ENSG00000258815, RLIG1, ENSG00000252850, ENSG00000279939, ENSG00000257345, NDUFA12, LINC02410, ENSG00000257878, PAFAH1B2P2, UTP20, AC079385.2, FICD, SART3, SELPLG, GIT2, ALDH2, MAPKAPK5, MAPKAPK5-AS1, ENSG00000292259, ENSG00000258159,
TESC, ENSG00000258285, AC002563.1, BICDL1, ENSG00000279001, ENSG00000286586, B3GNT4, ARL6IP4, CDK2AP1, NCOR2, TPTE2-AS1, GJB2, LOC105370109, LINC00362, ENSG00000231417, NUP58, AL590787.1, RNF6, AL138966.2, RASL11A, ENSG00000279499, BRCA2, ZAR1L, SMAD9, COG6,
KBTBD6, KBTBD6-DT, RGCC, TSC22D1, RB1, RB1-DT, LOC101929657, NEK3, ENSG00000250299, ENSG00000273784, DIAPH3, SLAIN1, OBI1, GPR180, ENSG00000260992, TMTC4, ENSG00000236053, LINC00454, CDC16, OR4L1, RNASE10, RNASE1, ARHGEF40, ENSG00000259054, CDH24,
SLC22A17, EFS, NGDN, LOC105370409, DHRS4L2, CARMIL3, NOVA1, ENSG00000289111, RALGAPA1, MBIP, AL132857.1, MIPOL1, ENSG00000258828, LINC02303, ENSG00000258568, POLE2, KLHDC2, RNU6-189P, GPR135, CCDC175, AL359232.1, RDH11, SLC39A9, ERH, ENSG00000259115,
PSEN1, PNMA1, LTBP2, ENSG00000242951, GPATCH2L, AC016526.4, AF111169.1, ENSG00000258917, NRXN3, FLRT2, FLRT2-AS1, KCNK13, FBLN5, RIN3, IFI27L2, SERPINA13P, DICER1, GSKIP, MIR654, MIR376B, MIR376A2, LINC00239, PPP2R5C, LINC02323, TRAF3,
RNU7-160P, ENSG00000258851, INF2, ENSG00000259098, MKRN3, ENSG00000214265, SNURF, NSMCE3, NUTM1, MEIS2, CCDC32, MGA, LOC105370792, SERINC4, GOLM2, ENSG00000289277, B2M, PATL2, AC051619.6, SLC28A2-AS1, AC051619.11, AC012405.1, AC013452.2, LOC101928499, RSL24D1,
AC018926.2, PYGO1, ENSG00000285805, TEX9, ADAM10, CCNB2, MIR2116, ENSG00000259675, ENSG00000259498, CIAO2A, MTFMT, AC013553.3, AC009292.2, ENSG00000259457, NR2E3, LOXL1, MPI, ENSG00000260104, COMMD4, FBXO22, ENSG00000261303, ADAMTS7, MTHFS, AC015871.7, SH3GL3,
ADAMTSL3, SLC28A1, ENSG00000173867, ENSG00000260123, KIF7, TTLL13, ENSG00000261147, RN7SL736P, LOC105370969, SV2B, LOC124903567, RAB40C, AC009041.1, TPSP1, MSRB1, TEDC2-AS1, ENSG00000289281, AC004233.1, LOC100128770, CREBBP, ADCY9, CARHSP1-DT, RSL1D1, ENSG00000263307, SHISA9,
TMC7, ENSG00000261759, GPRC5B, AC005632.3, PDZD9, GGA2, ENSG00000260714, XPO6, LOC124903670, AC145285.6, ENSG00000260908, LOC101928215, AC009093.2, LOC101928188, ENSG00000280607, ZNF688, AC002310.2, RNF40, CFAP119, HSD3B7, PYCARD, SYNAGE, ZNF423, NOD2, CYLD-AS1,
ENSG00000279764, AC092140.1, BBS2, ENSG00000260148, RSPRY1, CSNK2A2, AC009061.1, ACD, PARD6A, ZFP90, RN7SL279P, RFWD3, LINC02125, ADAMTS18, AC025284.1, AC009148.1, SDR42E1, MLYCD, CLMB, LOC101928557, ENSG00000287351, CDK10, ENSG00000262445, RN7SL608P, PELP1,
PELP1-DT, KIF1C, INCA1, ZNF594-DT, SMIM48, NLRP1, RNASEK-C17orf49, ENSG00000279812, GABARAP, ENSG00000279641, CD68, MPDU1, MPDU1-AS1, ENSG00000263620, ENSG00000279152, NTN1, AC002347.1, AC005304.1, AC005703.2, ENSG00000273948, AC005722.4, LYRM9, ENSG00000266202, TMEM97, SPAG5,
ENSG00000227543, SUPT6H, SDF2, PROCA1, DHRS13, ENSG00000264435, ATAD5, AC138207.4, ENSG00000278977, TMEM98, ENSG00000267321, AP2B1, TAF15, AC015849.2, AC243829.1, AATF, SYNRG, AC243585.2, AC006449.1, RPL19, MSL1, RAPGEFL1, ENSG00000287644, AC004231.3, KRTAP1-5,
KRT36, PSMC3IP, AC067852.5, TUBG1, RETREG3, TMEM106A, ENSG00000288909, HDAC5, ENSG00000267750, ENSG00000279879, AC005180.1, GJC1, PLCD3, MIR5089, SP6, CDK5RAP3, HOXB9, LOC124900395, ENSG00000248895, DLX3, H1-9P, XYLT2, ENSG00000262759, ENSG00000290053, SPAG9,
HLF, RNF126P1, MSI2-AS1, SEPTIN4, NDUFB8P2, ENSG00000254114, NACA2, ENSG00000291117, KCNJ2-AS1, AC032019.1, RAB37, ENSG00000265342, PRCD, IL40, SOCS3, SOCS3-DT, LINC01979, AC127496.3, CCDC137, OXLD1, MAFG, RAC3, AC132872.1, FN3K, AC068014.1,
CLUL1, ENSG00000266373, AP002478.2, LINC00668, TWSG1, TWSG1-DT, ENSG00000267656, MIB1, ENSG00000265750, PCAT18, AC017100.1, RMP24, ENSG00000278986, LOC101927879, SETBP1-DT, ARK2N, DYM-AS1, C18orf32, AC100778.3, MIR1539, ELAC1, ENSG00000267699, TCF4, MIR122HG, ALPK2-AS1,
RELCH, PIGN, DSEL, TMX3, AC079070.1, ENSG00000282508, PTBP1, ELANE, SBNO2, CIRBP-AS1, MBD3, UQCR11, ENSG00000267059, IZUMO4, MOB3A, MIR1227, TLE2, LOC105372244, SH3GL1, SAFB2, SAFB, ZNF557, MBD3L3, PEX11G, PCP2,
ELAVL1, ACTL9, ZNF426, ZNF426-DT, ANGPTL6, MIR4322, ICAM5, KRI1, LOC100289333, MIR639, ANKLE1, MAST3, ZNF93, ZNF85, ENSG00000289297, URI1, PDCD5, GPATCH1, GARRE1, ZNF599, COX6B1, APLP1, ENSG00000267786, ZNF382, LINC01535,
ZNF781, TSLIG3C, AC011455.6, GMFG, AC011445.2, PLEKHG2, EGLN2, AC092071.1, TGFB1, AC243960.1, ERFL, ENSG00000268643, PSG6, LYPD3, ZNF223, MIR4531, CEACAM19, ENSG00000252200, FOSB, SIX5, ENSG00000268186, SYNGR4, SULT2B1, HSD17B14, SNORD35B,
NR1H2, ENSG00000142539, GARIN5A, EMC10, ZNF577, ZNF649-AS1, TPM3P9, PRKCG, LENG8, ZNF543, ZNF304, AC005261.2, ZNF587, ENSG00000252211, ZBTB45, RN7SL525P, AC108462.1, ENSG00000288786, TAF1B, FLJ33534, ENSG00000233747, ADCY3, ENSG00000224220, ENSG00000217643, CIB4,
MAPRE3, AGBL5, PREB, CAD, MPV17, CCDC121, GPN1, LINC01460, GALNT14, YIPF4, ENSG00000196085, FEZ2, AC009229.2, AC010883.3, ENSG00000274520, AC093833.1, ENSG00000289065, BCL11A, EHBP1, OTX1, LINC01829, AC114802.1, ENSG00000275381, LINC01143, RAB11FIP5,
AC010913.1, EGR4, DGUOK-AS1, MOB1A, PCGF1, C2orf68, RNF103-CHMP3, AC092651.3, KRCC1, ANKRD33BP1, EIF5B, IL18R1, SLC67A2, TMEM182, MRPS9, MRPS9-AS2, SH3RF3, ENSG00000259863, MIR4435-2, CHCHD5, AC110769.2, INHBB, SMPD4, MZT2B, ENSG00000279166,
LINC01818, AC061961.1, AC096589.1, ENSG00000230562, PKP4, CCDC148, ENSG00000225813, AC008063.2, ENSG00000254552, SP5, GAD1, TLK1, LOC105373742, RAPGEF4, LINC01305, ENSG00000226853, HOXD1, HAGLR, MIR7704, ENSG00000226273, FKBP7, AC093639.2, ZNF804A, LOC105373780, ENSG00000237877,
ENSG00000231739, ASNSD1, ASDURF, ENSG00000286165, OSGEPL1, OSGEPL1-AS1, ENSG00000289490, ABI2, AC080075.1, INO80D, MAP2, MTND2P23, PECR, TMEM169, MIR153-1, ACSL3, AP1S3, WDFY1, ENSG00000286239, DOCK10, SLC16A14, ARMC9, ALPI, AC084030.1, ENSG00000283635,
LOC105373974, FAM240C, TBC1D20, STK35, PTPRA, SIGLEC1, LINC01730, RASSF2, AL050403.2, SPTLC3, AL035045.1, SLC24A3, AL121894.2, APMAP, AL035661.2, ENSG00000227195, FRG1CP, ENSG00000291100, DEFB124, ENSG00000226239, COMMD7, ENSG00000285382, SNTA1, PXMP4, DYNLRB1,
NCOA6, LOC124904972, AAR2, AL034422.1, SNORA60, SNORA71E, MYBL2, GTSF1L, KCNK15, DBNDD2, TNNC2, SNX21, NCOA5, DDX27, RNU6-919P, LINC01271, ADNP-AS1, ENSG00000259723, DOK5, LINC01716, RAE1, LAMA5-AS1, SLCO4A1-AS1, OGFR, OGFR-AS1,
GID8, ENSG00000125514, NKAIN4, HELZ2, MHENCR, ENSG00000286155, MIR155HG, RWDD2B, SYNJ1, PAXBP1-AS1, HLCS-AS1, DSCR10, LOC100288590, GET1, RNA5SP492, AP001046.1, ENSG00000230061, LRRC3, LRRC3-DT, COL18A1-AS2, USP18, ENSG00000286367, AC244250.1, IGLV2-14, VPREB3,
TFIP11, TFIP11-DT, ENSG00000230051, PITPNB, TTC28-AS1, ENSG00000277460, ENSG00000279699, RN7SL20P, Z95114.4, APOL2, TST, GGA1, JOSD1, NPTXR, NAGA, Z99716.2, ENSG00000182057, BIK, SMC1B, RIBC2, ENSG00000231711, FP325332.1, TTC38, RPL23AP82, SRGAP3-AS4,
IL17RC, ENSG00000288550, ENSG00000272410, ACTG1P12, MKRN2OS, SNORA7A, ENSG00000223398, WNT7A, PLCL2, KCNH8, RBMS3-AS3, LOC124900559, CMTM6, ACVR2B, ACVR2B-AS1, AC099332.1, RPL14, ZNF620, ENSG00000186448, CLEC3B, FYCO1, ENSG00000288717, CCRL2, CCR5AS, PTPN23,
PTPN23-DT, UCN2, PRKAR2A, PRKAR2A-AS1, GPX1, BSN, BSN-DT, INKA1, TRAIP, RBM5, MIR5787, HYAL2, RAD54L2, ABHD14A-ACY1, ABHD14A, ALAS1, RFT1, FAM107A, MIR1284, UBE2Q2P9, PPP4R2, KRT8P25, AC021660.4, SENP7, PLCXD2,
AC117509.1, ENSG00000243276, ARHGAP31, RN7SL762P, SLC12A8, SLC41A3-AS1, ALDH1L1, ALDH1L1-AS2, ENSG00000288996, RNU6-726P, DNAJC13, ENSG00000286396, CLSTN2, P2RY1, DHX36, ENSG00000243675, SCHIP1, AC073288.1, ENSG00000226779, AC007953.1, LOC105374235, MTHFD2P7, NDUFB5, MRPL47, ENSG00000288698,
PEX5L, MCF2L2, VPS8, SNORD2, SNORA81, SNORA4, MIR1248, RPL39L, RTP2, ENSG00000228804, ENAHP1, AC092966.1, ENSG00000232873, LINC01972, LINC01968, SMBD1P, ENSG00000290762, FBXO45, WDR53, ENSG00000232065, PIGZ, FGFR3, STK32B, SORCS2, ENSG00000249799,
ENSG00000289865, SLIT2, DHX15, CCDC149, ENSG00000288073, WDR19, ENSG00000249207, NSUN7, GNPDA2, COMMD8, LOC107986277, SPATA18, AC104066.4, ERVMER34-1, RASL11B, FIP1L1, ENSG00000282278, ENSG00000287534, EXOC1, IGFBP7, AC111197.1, LOC105377261, ANKRD17-DT, RASSF6, SHROOM3,
SEPTIN11, ENSG00000289586, MRPL1, HIGD1AP13, PLAC8, HELQ, MRPS18C, GPAT3, NKX6-1, WDFY3, SCPPPQ1, SPP1, DDIT4L, DDIT4L-AS1, SLC9B2, TET2, RPL34, RPL34-DT, ARSJ, NDST4, CCNA2, BLTP1, ENSG00000241411, SLC7A11, AC112236.2,
MAML3, CLGN, ZNF827, EDNRA, ENSG00000287292, LRBA-AS1, GRIA2, RNU6-1336P, AC080188.1, ENSG00000289508, ENSG00000177822, CFAP97, SORBS2, KLKB1, LOC107986337, IRX2, RNA5SP176, ANKRD33B, LINC02241, ENSG00000233974, ENSG00000230571, ENSG00000248426, SLC1A3, NIPBL-DT, ENSG00000270513,
ENSG00000289056, PELO, ITGA1, PLPP1, RAB3C, PDE4D-AS1, RGS7BP, ARHGEF28, CERT1, POLK, ANKRD34B, SKP1P5, ENSG00000205464, AC026782.2, TMEM167A, AC117522.2, ARRDC3, ELL2, LOC105379100, NUDT12, ENSG00000249249, C5orf63, ENSG00000279446, ENSG00000249421, CHSY3,
ENSG00000251680, SLC22A5, MIR3936HG, XTBD1, LINC01843, ENSG00000277524, PAIP2, STING1, CYSTM1, ZMAT2, DPYSL3, AC011352.1, FBXO38, RPL21P57, CYFIP2, ENSG00000253653, SOX30, LSM11, AC025437.5, IL12B, PTTG1, MIR3912, MSX2, ZFP2, TRIM41,
SNORD95, LINC01600, ENSG00000271361, ENSG00000288612, PRP4K, AL138831.1, CDYL-AS1, SSR1, LOC105374910, TMEM14C, AL445430.2, H3C1, H3C9P, ZNF322, MIR3143, H2AC12, PGBD1, ENSG00000225173, GABBR1, HLA-A, ENSG00000227766, HLA-L, DHX16, SNORD84, MPIG6B,
HSPA1B, CUTA, GRM4, ENSG00000288879, DEF6, FANCE, LHFPL5, MAPK13, RSPH9, EXOSC8P1, SCIRT, MRPL14, ENPP4, AL035701.1, RCAN2, TDRD6, TDRD6-AS1, RNU6-464P, HMGCLL1, BMP5, SCAT8, ELOVL4, LOC124901351, TTK, AL078599.2,
AL034347.1, ENSG00000217769, MAP3K7, ENSG00000288085, MANEA, MANEA-DT, FUT9, GPR63, KLHL32, GRIK2, POPDC3, PRDM1, ENSG00000272476, GPR6, GTF3C6, GOPC, ENSG00000225549, TBC1D32, ENSG00000227945, SAMD3, TMEM200A, MED23, ENPP3, LOC100421775, SNORD101,
AL135902.2, ENSG00000283265, ENSG00000236822, ENSG00000229017, ADAT2, HYMAI, STX11, STXBP5, ULBP1, PPP1R14C, AL133260.2, ENSG00000223039, AL078582.2, ENSG00000288910, SYTL3, ENSG00000112541, ENSG00000231654, UNC93A, LOC285804, ENSG00000290091, ZDHHC4, INTS15, ENSG00000271526, AC011287.1, TSPAN13,
LINC02889, MIR1302-6, IGF2BP3, LINC03095, SKAP2, TRIL, AC006033.2, AC010132.1, MRPS24, POLR2J4, ENSG00000273432, ENSG00000290872, MIR6838, H2AZ2, RAMP3, ENSG00000223475, ENSG00000287588, EEF1DP4, ENSG00000239985, CCT6A3P, VKORC1L1, FZD9, TBL2, VPS37D, BUD23,
DNAJC30, SRRM3, MAGI2-AS3, STEAP4, PON2, DYNC1I1, SEM1, ENSG00000289760, PCOLCE-AS1, GIGYF1, ENSG00000236848, ORC5, AC005050.3, AC004917.1, LINC01393, ENSG00000234001, NDUFA5, POT1, PODXL, CALD1, TMEM213, KIAA1549, RNU1-58P, PRSS37, CASP2,
ENSG00000231840, LOC392145, C7orf33, AC010973.1, LOC128092247, CHPF2, WDR86-AS1, ENSG00000241456, FABP5P3, XRCC2, ERICH1, MCPH1-DT, LOC105379224, ENSG00000260093, TUSC3, NAT1, CSGALNACT1-AS1, ATP6V1B2, NUDT18, ENSG00000285881, ENSG00000287185, PPP2R2A, BNIP3L, SDAD1P1, TRIM35,
EPHX2, CCDC25, EXTL3-AS1, DCTN6, DCTN6-DT, WRN, PURG, LNCMB2, AC137579.1, PLPBP, RAB11FIP1, ASH2L, AC087518.1, ASNSP1, ENSG00000248347, AC013701.2, TCEA1, RPS20, SNORD54, ENSG00000253603, LINC01606, AC104051.1, AC068389.1, ENSG00000254105, LINC01111,
AC062004.1, ZC2HC1A, ENSG00000286675, LRRCC1, MMP16, GEM, RPS20P23, RPL5P24, BAALC, ENSG00000253477, PGAM1P13, RSPO2, ENPP2, LOC101927588, ENSG00000253227, ENSG00000253111, MIR1204, LOC124902026, ADCY8, JRK, LY6H, ZC3H3, RN7SKP175, AC067930.8, PYCR3,
MIR661, SHARPIN, MIR7112, DOCK8, RN7SL592P, SLC1A1, RIC1, INCR1, AL513412.1, RNU6-559P, RPL7AP48, CDKN2B-AS1, ENSG00000230097, RIGI, NOL6, PRSS3, DNAJB5, DNAJB5-DT, PIGO, PIGO-AS1, CA9, FAM221B, ENSG00000285645, TRMT10B, FAM240B,
ENSG00000234680, LOC105376060, LINC01506, TJP2, CFAP95, CFAP95-DT, LOC100420008, AGTPBP1, CDK20, ENSG00000285907, AL158071.4, ZNF484, SLC71A2, AL590705.1, ENSG00000254483, SUGT1P4-STRA6LP, ALDOB, ENSG00000270982, PGAP4, ENSG00000286536, FKTN, LOC100288416, SHOC1, ENSG00000225513, ENSG00000271631,
AKNA, AL138895.1, AL157829.1, CUTALP, NDUFA8, MORN5, RABGAP1, ENSG00000286718, STRBP, LOC613206, MAPKAP1, AL161731.1, ZBTB34, ANGPTL2, CFAP157, DPM2, CERCAM, PKN3, PTGES, UBE2V1P4, HMCN2, CFAP77, SOHLH1, LINC01451, TPRN,
ARRDC1-AS1, MT-TF, MT-RNR1, MT-TV, MT-RNR2, PPP2R3B, AL732314.6, CD99P1, MIR6089, LINC03112, PRKX, ENSG00000282840, MIR6086, CA5B, DCAF8L2, GK, MID1IP1, AF241728.2, LINC03053, ENSG00000231566, KRABD4, CDK16, USP11, ENSG00000188459, ENSG00000291285,
GLOD5, GNL3L, MAGED2, UBQLN2, AL356317.2, ENSG00000231809, AR, KIF4A, PDZD11, LOC105373244, GJB1, RHOG2P, XIST, CHM, ARMCX3, TEX13B, ALG13, PGRMC1, NKRF, ENSG00000289864, ENSG00000282933, APLN, SMIM10, LDOC1, SPANXA2-OT1,
MAGEA11, SRPK3, FAM3A, MPP1, SPRY3, LINC01409, ENSG00000291215, NOC2L, AGRN, SDF4, B3GALT6, AL691432.2, PRKCZ, PRKCZ-DT, THAP3, TMEM201, KIAA2013, PLOD1, VPS13D, CELA2B, ENSG00000237301, FBXO42, NECAP2, ENSG00000290096, AL137127.1,
HTR6, OTUD3, DDOST, AL031005.2, ENSG00000285873, MIR6127, TCEA3, ELOA, MIR4425, MAN1C1, ZDHHC18, GPN2, TMEM222, GPR3, RPA2, DNAJC8, MECR, LINC01648, NKAIN1, ZCCHC17, TINAGL1, ENSG00000229167, ADGRB2, IQCC, ENSG00000224066,
DCDC2B, AL513327.1, AL139286.2, MAP7D1, ZC3H12A, LITATS1, GNL2, AL513220.1, EPHA10, AKIRIN1, AL035404.2, AC119677.1, CDC20, CDC20-DT, HYI, HYI-AS1, RNU6-369P, BTBD19, POMGNT1, ENSG00000213735, ENSG00000237663, LRP8, CYP2J2, DOCK7, DOCK7-DT,
ALG6, ENSG00000234784, ZRANB2, PIGK, ENSG00000289212, USP33, DNASE2B, C1orf52, HS2ST1, SELENOF, KYAT3, RBMXL1, LRRC8C-DT, RPAP2, GLMN, ARHGAP29, ENSG00000235501, DPYD, GNAT2, LOC105378895, SLC6A17, AL360270.3, BCAS2, NGF, RNU1-75P,
HMGCS2, LINC01145, NBPF12, AC241644.3, AC245100.1, NBPF9, LOC124904411, MTMR11, PRPF3, VPS72, S100A5, S100A4, RAB13, ENSG00000285641, ENSG00000231837, RN7SL431P, MIR9-1, IQGAP3, GPATCH4, BCAN-AS2, AL590666.4, ENSG00000226520, LINC01133, VANGL2, USP21,
AL590714.1, B4GALT3, NOS1AP, ENSG00000228289, LRRC52, ENSG00000224358, FAM78B, AL359962.3, GPR161, LOC101928596, FMO4, ASTN1, ENSG00000224968, ENSG00000229407, COLGALT2, PTGS2, ENSG00000273129, ENSG00000227747, RNU6-570P, INAVA, CHI3L1, NFASC, BLACAT1, RNU2-19P, PM20D1,
CR1L, CD46P1, KCNH1, ENSG00000234233, NTRAS, NENF, LOC105372906, AC092803.1, HLX, ENSG00000289142, BROX, SUSD4, SEPTIN7P13, ENSG00000291068, LOC101927164, ENSG00000287627, ENSG00000224566, LOC124904535, TRIM11-AS1, CCSAP, CAPN9-AS1, SLC35F3, ENSG00000289377, ENSG00000272865, DESI2,
AL451007.2, C1orf202, SCCPDH, FGFR3P6, AC025946.1, AL353586.1, MCM10, BEND7, ENSG00000227175, PRPF18, FAM171A1, AC067747.1, ARL5B, ENSG00000279631, MSRB2, MYO3A, LRRC37A6P, GJD4-AS1, RET, ENSG00000237590, DEPP1, WASHC2A, WASHC2EP, A1CF, LOC124902546,
PHYHIPL, CDK1, RTKN2, CTNNA3, ATOH7, ENSG00000213025, VPS26A, SGPL1, ENSG00000289738, CHST3, NUDT13, RNA5SP321, ENSG00000233871, AC012560.1, LINC00856, AC010163.1, AL356753.1, LINC00858, ENSG00000272734, RNLS, ENSG00000289952, CH25H, CYP26A1, ACSM6, GOLGA7B,
GOLGA7B-DT, SEC31B, KCNIP2, ENSG00000213277, ENSG00000289972, LINC01435, LOC105378482, GPAM, ENSG00000230165, ENSG00000227307, RNU6-728P, HTRA1, ENSG00000285955, FAM24B-CUZD1, INSYN2A, ENSG00000230098, JAKMIP3, INPP5A, KNDC1, LRRC56, SLC25A22, SNORA52, BRSK2, ENSG00000255522, LOC101927708,
RRM1, OR52K1, CAVIN3, ZNF215, AC087280.2, AKIP1, KC877392.1, USP47, AC021269.3, ENSG00000240454, AC009869.1, ENSG00000270607, NELL1, ENSG00000171714, LUZP2, PAX6, FBXO3, LINC02722, LMO2, MIR1343, PRR5L, AC068205.2, AC010768.2, DGKZ, ZNF408,
ARHGAP1, ENSG00000271350, ENSG00000255551, UBE2L6, YPEL4, ENSG00000254786, FAM111B, ENSG00000279491, LINC02733, STX5, STX5-DT, PLAAT5, ZFTA, FERMT3, NRXN2, EHD1, DPF2, MIR612, ENSG00000289259, SIPA1, SNX32, EFEMP2, NPAS4, ZDHHC24, ACTN3,
ANKRD13D, PPP1CA, TMEM134, GSTP1, TBX10, ALG1L9P, ARHGEF17-AS1, AP003717.1, ENSG00000255507, TSKU-AS1, CAPN5, DDIAS, ENSG00000279836, MED17, MRE11, ANKRD49, C11orf97, PIWIL4-AS1, SESN3, ARHGAP42, ARHGAP42-AS1, PDGFD, AASDHPPT, AP003173.1, LAYN,
PPP2R1B, LINC02763, NCAM1, APOA1, PCSK7, RNF214, IL10RA, TMPRSS4, MPZL3, NLRX1, SC5D, CLMP, SCN3B, FYRD1, DDX25, GSEC, ENSG00000254842, GLB1L2, B3GAT1-DT, SLC6A12-AS1, THCAT155, ENSG00000272921, ENSG00000255983, PTPN6, MIR141,
U47924.1, AC018653.3, FOXJ2, ENSG00000214826, SMIM10L1, AC134349.1, ENSG00000256237, ETV6, RPL19P17, LINC01559, AC007655.1, FAR2, LINC02406, SLC2A13, MUC19, ADAMTS20, ENSG00000289229, AC008083.2, ENSG00000257763, ARF3, ENSG00000272822, AC074032.1, ENSG00000257531, AC121757.1, AC068888.2,
PFDN5, ENSG00000288663, HOTAIR, HOXC10, ENSG00000273046, TIMELESS, AGAP2, LINC03236, DPY19L2, BBS10, GALNT4, ENSG00000270344, AC009522.1, CLLU1-AS1, SLC9A7P1, AC078916.1, MYBPC1, C12orf42, NOPCHAP1, AC078874.1, ENSG00000289387, AC079385.3, ENSG00000289344, ENSG00000258072, ALKBH2,
AC007637.1, FAM222A-AS1, ARPC3, TBX3-AS1, POP5, CABP1, CABP1-DT, ACADS, MORN3, AC068790.6, ENSG00000279527, ANKLE2, ENSG00000279817, MPHOSPH8, EEF1AKMT1, TNFRSF19, ENSG00000261485, FLT1, ENSG00000279393, MTUS2, LINC00572, UBE2L5, STARD13-AS, RFXAP, TNFSF11,
AL512506.1, CDADC1, ENSG00000288743, THSD1, AL442636.1, DIS3, PIBF1, MYCBP2, LOC127898562, NDFIP2, NDFIP2-AS1, SLITRK5, MIR4500HG, AL445647.1, GPC6, ENSG00000289878, ENSG00000218502, ENSG00000289594, ERCC5, ARGLU1, AL162497.1, RAB20, ENSG00000290808, LINC00354, ATP11A,
ENSG00000274922, AL356740.1, F10-AS2, TTC5, AL356019.1, HNRNPC, MRPL52, RBM23, ENSG00000237054, REC8, TGM1, COCH, AL136298.1, MIR4503, LOC112268136, KLHDC1, ENSG00000289531, LOC105370489, NIN, AL133485.3, TMX1, GNG2, DLGAP5, ENSG00000258469, ENSG00000258592,
SLC35F4, TOMM20L, ENSG00000258658, SIX1, AL390816.2, SNORD56B, ENSG00000239544, AC005225.1, MIDEAS-AS1, LINC02289, ENSG00000283627, AL096869.3, CHGA, ENSG00000258805, AL121612.1, DICER1-AS1, CLMN, LINC02292, LOC124903372, ENSG00000259059, AL158800.1, LINC01550, ENSG00000289049, LBHD2, EXOC3L4,
AL161669.3, ENSG00000213159, C14orf180, AHNAK2, BTBD6, ENSG00000279495, IGHD5-24, IGHV1-24, LINC00221, AC244452.3, IGHV3-52, NIPA1, AC100836.1, ENSG00000260159, OTUD7A, GREM1-AS1, LOC105370759, TPST2P1, FSIP1, LOC105370941, KNSTRN, RPUSD2, CHAC1, RTF1, JMJD7-PLA2G4B,
JMJD7, AC020659.2, PDIA3, CATSPER2P1, SORD, LOC105370802, SLC12A1, MYEF2, CTXN2, SHC4, EID1, TIPE3, WDR72, AC018926.1, RNF111, GTF2A2, AC009560.1, VPS13C, ENSG00000259251, AC069368.2, HCN4, AC023300.1, SEMA7A, EDC3, PTPN9,
ENSG00000260892, CIMAP1C, TSPAN3, LOC101929457, PSMA4, MINAR1, CFAP161, RAMAC, ENSG00000260608, BNC1, ENSG00000259404, ENSG00000259609, ENSG00000291062, ENSG00000285667, ENSG00000259569, ZNF710, GABARAPL3, ZNF774, AC127520.1, AC091544.4, MCTP2, AC012409.1, ENSG00000259424, MIR4714, LUNAR1,
LRRK1, WASH3P, NME4, ENSG00000260702, TPSD1, IGFALS, CCNF, IL32, AC025283.2, SLX4, ENSG00000285952, RNA5SP404, RMI2, ERCC4, MPV17L, ENSG00000261130, ENSG00000280429, ABCC1, CCP110, ENSG00000260905, CHP2, LCMT1, LCMT1-AS1, ENSG00000284685, MVP,
ASPHD1, ZNF747, ZNF747-DT, ENSG00000261459, AC026471.3, AC074050.2, CLUHP3, LOC100421259, NETO2, HEATR3, ENSG00000259843, ENSG00000279344, E2F4, HSD11B2, GFOD2, AC020978.6, ENSG00000279621, RNU4-30P, AC126773.6, CDH1, IL34, TLE7, ZNF19, ENSG00000289937, DHX38,
TXNL4B, TMPOP2, LINC01229, MAFTRR, LINC01227, CDH13, TAF1C, ENSG00000289551, ENSG00000269667, LINC02135, ENSG00000268754, FENDRR, AC136285.3, LINC02166, LINC02193, INPP5K, PITPNA-AS1, PITPNA, MIR22, OVCA2, AC090617.10, ZZEF1, CYB5D2, RN7SL774P, UBE2G1,
PLD2, RABEP1, FBXO39, ENSG00000279296, SLC16A13, AC113189.1, RNF227, TMEM107, ENSG00000266824, BORCS6, ENSG00000271002, NDEL1, GAS7, ZNF18, ENSG00000289910, HS3ST3A1, LOC124903931, ENSG00000279660, ADORA2B, AC020558.2, EVPLL, CCDC144NL, LINC02693, WSB1, MIR4522,
AC061975.8, ALDOC, RPL23A, SNORD42B, AC010761.5, ABHD15, AC104564.3, AC104564.4, ANKRD13B, ENSG00000264538, LRRC37B, AC026620.1, MMP28, ZNHIT3, GGNBP2, ENSG00000275029, SOCS7, PLXDC1, MIR6884, THRA, KRT223P, ODAD4, HSD17B1P1, MLX, AOC4P,
ENSG00000237888, WHSC1L2P, ASB16, ATXN7L3-AS1, ENSG00000291175, ENSG00000264070, ENSG00000264589, ENSG00000289729, OSBPL7, COPZ2, MIR152, ENSG00000244649, TTLL6, LOC124904116, SAMD14, ENSG00000249406, ENSG00000253102, ACSF2, ENSG00000263096, AC007638.1, LPO, MIR4736, TSPOAP1-AS1, AC025048.7, AC080038.2,
TTYH2, MGC16275, NAT9, SLC38A12, TSEN54, SAP30BP-AS1, C1QTNF1, CBX2, SLC26A11, CYBC1, AC132938.6, LINC00667, ENSG00000264575, AP001496.2, ARHGAP28, ENSG00000266441, LOC124904242, TOMM20P3, APCDD1, ENSG00000267794, ENSG00000267292, AP001198.2, LDLRAD4-AS1, MIR320C1, AC090912.3,
LOC112268208, CCDC178, ENSG00000280096, ZNF397, SLC14A2, ARK2C, HDHD2, ZBTB7C, ENSG00000267591, ME2, SNORA37, TNFRSF11A, CDH7, LINC01909, ZNF407, ZNF407-AS1, ENSG00000265261, ATP9B, SLC66A2, C2CD4C, FGF22, RNF126, FSTL3, AC005391.1, C19orf25,
REXO1, AC012615.1, AP3D1, OAZ1, ENSG00000273734, ENSG00000288906, DAPK3, PIAS4, HDGFL2, ENSG00000290068, ENSG00000289543, MCEMP1, ENSG00000269711, ENSG00000289255, NFILZ, OR7D4, ZNF699, C3P1, PPAN, PPAN-P2RY11, AC114271.1, LSM2P1, ILF3, RAB3D, DAND5,
NACC1, ENSG00000141858, MIR1470, ENSG00000279198, ENSG00000289330, RN7SL823P, BABAM1, ENSG00000269307, BST2, BISPR, FCHO1, ENSG00000268173, ELL, HOMER3, ENSG00000269019, NR2C2AP, ENSG00000267383, ZNF626, ENSG00000269110, ZNF714, ZNF431, LINC00664, ZNF429, ZNF681, LOC105372348,
POP4, ZNF507, DPY19L3, AC008738.1, GPI, SCN1B, GAPDHS, ENSG00000226510, ENSG00000280023, LINC00665, ACTN4, PRX, SERTAD1, AC010271.2, B9D2, CEACAM3, PHLDB3, ZNF45, ENSG00000267173, ZNF285, PVR, CBLC, ZC3H4, RN7SL322P, BICRA-AS2,
CABP5, SPACA4, PPP1R15A, FTL, RN7SL708P, RPL13A, MIR150, ADM5, AC011495.3, MIR6799, LOC105372435, SIGLEC12, ZNF480, AC010320.3, ZNF610, ZNF28, ZNF321P, ZNF160, ENSG00000269842, EPN1, AC008735.2, AC010525.1, ZNF470, ZNF71, ZIM2-AS1,
ZNF549, ZNF134, ENSG00000269473, AC012313.9, ENSG00000252238, MBOAT2, LOC101929691, AC009486.1, MYCNUT, ENSG00000289364, HS1BP3-IT1, RPS13P4, DPYSL5, SLC30A3, ALK, DPY30, ENSG00000288937, LINC02898, DYNC2LI1, PREPL, CAMKMT, ENSG00000277311, KCNK12, STON1-GTF2A1L, STON1,
LHCGR, ENSG00000279956, TMEM17, AC012368.1, ENSG00000226756, SLC1A4, ETAA1, OR7E91P, STAMBP, LOC102724497, ENSG00000290085, CAPG, ATOH8, TEKT4, KCNIP3, ARID5A, INPP4A, AFF3, LINC01849, MIR5696, RGPD8, IL1RN, INSIG2, BIN1, LIMS2,
ENSG00000224087, G3BP1P1, ZEB2, AC105402.4, ENSG00000224337, MMADHC, MMADHC-DT, MARCHF7, PLA2R1, RPEP5, STK39, SSB, LINC01124, AC007405.2, DLX2, DLX2-DT, RAPGEF4-AS1, ENSG00000289296, CHRNA1, CHROMR, ZNF385B, ENSG00000213126, NCKAP1, AC093388.1, ANKRD44,
CASP8, FLACC1, ENSG00000277502, LANCL1, SPAG16, ENSG00000196096, SMARCAL1, ENSG00000235042, CXCR1, TMBIM1, CATIP, RN7SKP38, WNT10A, IHH, ENSG00000233868, AC010735.2, DNER, RNU6-964P, SP110, GCSIR, RN7SL499P, AC068134.2, ATG16L1, LOC101927896, LOC93463,
COL6A3, ENSG00000222449, AC012485.2, AC023787.1, SNED1, ENSG00000225521, BOK, DEFB132, TRIB3, RAD21L1, SIRPA, DDRGK1, SLC23A2, TMEM230, LINC00654, FERMT1, ENSG00000286740, ENSG00000230750, AL136090.1, LINC03125, AL078587.1, AL078587.2, ENSG00000282995, DUX4L37, ENSG00000290901,
MAPRE1, EIF6, MIR1289-1, CPNE1, MYL9, SERINC3, PABPC1L, LOC107987282, ZNF334, AL133342.1, B4GALT5, LINC01273, KCNG1, TSHZ2, ENSG00000287886, ENSG00000280220, ENSG00000290004, ENSG00000218018, ANKRD60, STX16, STX16-NPEPL1, AL132655.3, PSMA7, HRH3, MYT1,
IL9RP5, LINC01667, ASMER1, CXADR, AP000477.1, LINC01689, JAM2, CCT8, AP000254.2, MIS18A, LOC124900470, ENSG00000224427, CHAF1B, ENSG00000288266, GET1-SH3BGR, UMODL1-AS1, KRTAP10-3, S100B, ENSG00000289511, POTEH, BID, ESS2, TMEM191A, P2RX6, ENSG00000284130,
BCRP2, IGLV4-69, PRAME, PRAME-AS, SPECC1L, SPECC1L-ADORA2A, LOC105372980, RASL10A, AP1B1, ENSG00000290778, ASCC2, CASTOR1, SEC14L4, INPP5J, PIK3IP1, ENSG00000228839, DEPDC5, ENSG00000230866, TIMP3, Z82244.1, Z80897.1, AL022315.1, H1-0, TOMM22, ENSG00000228274,
DNAL4, APOBEC3B, EP300-AS1, POLR3H, WBP2NL, PHETA2, SNORD13P1, NDUFA6, NDUFA6-DT, PNPLA5, FBLN1, WNT7B, ENSG00000235159, ENSG00000289044, TUBGCP6, HDAC10, CIMAP1B, IRAK2, GHRLOS, ENSG00000287964, HRH1, RNA5SP124, RNU6-454P, EAF1, METTL6,
MIR548AY, CNOT10, SUSD5, ENSG00000290076, ZBTB47, ACKR2, AC099329.2, ENSG00000290317, ENSG00000227245, ENSG00000233509, LARS2, FAM240A, ENSG00000206549, ENSG00000226074, ENSG00000284672, SNORD13P3, UQCRC1, SLC26A6, CELSR3, IMPDH2, AC137630.3, QRICH1, ENSG00000290315, CCDC71, USP4,
RN7SL217P, MIR6872, NISCH, AC012467.1, DNAH12, ENSG00000239801, DENND6A, DENND6A-DT, FLNB, AC137936.1, WDR53P1, CFAP20DC, ENSG00000243295, C3orf49, PRICKLE2-AS1, ENSG00000239926, PRICKLE2-DT, ADAMTS9-AS1, ADAMTS9-AS2, TMF1, PDZRN3, ENSG00000278934, AC108752.1, LINC00506, ZNF654,
CPOX, ENSG00000239445, RPL13P8, DIMT1P1, ENSG00000240766, ABHD10, AC108693.2, H2BP3, ENSG00000241295, KBTBD12, RUVBL1-AS1, ISY1, ISY1-RAB43, RPL32P3, AC083906.3, ENSG00000249846, ENSG00000214288, EPHB1, DZIP1L, RBP1, GRK7, LOC101928105, AC104472.1, ENSG00000230457, RNA5SP146,
PTX3, IL12A, B3GALNT1, AC026353.1, ENSG00000206120, ENSG00000241383, ENSG00000244039, ANAPC15P2, AC104640.1, ACTG1P23, KCNMB2, MFN1, B3GNT5, YEATS2, MAP6D1, CLCN2, EPHB3, LIPH, ETV5, KNG1, AC112907.1, LOC101929106, GMNC, OSTN-AS1, UTS2B,
SDHAP1, AC092933.2, MELTF, ZNF876P, SPON2, AC147067.1, ENSG00000290180, ENSG00000251271, MSX1, MAN2B2, LINC02481, TADA2B, CFAP184, AFAP1, LINC02517, PPARGC1A, AC068944.1, AC095057.3, ENSG00000287182, CWH43, SGCB, SCFD2, KIT, ARL9, IGFBP7-AS1,
CXCL2, ENSG00000289241, USO1, ENSG00000248408, FGF5, MIR575, ENSG00000270842, WDFY3-AS2, ARHGAP24, ENSG00000284968, ENSG00000249755, ENSG00000249599, PPP3CA-DT, UGT8, AC097173.2, BBS7, BBS7-DT, TRPC3, BBS12, ENSG00000224786, ENSG00000248715, LOC105377451, LSM6, FGA, ENSG00000250910,
GLRB, CPE, LINC01179, HPF1, GLRA3, GPM6A, SPATA4, SPCS3, SPCS3-AS1, ENSG00000289149, NEIL3, AC108169.1, AC108142.1, LOC124900824, ENSG00000248517, ENSG00000279460, FRG1, FRG1-DT, SPICP4, LRRC14B, SLC9A3-OT1, ENSG00000289075, ENSG00000250106, ENSG00000279979, LOC100420683,
ENSG00000251112, ENSG00000286970, MIR4637, RNA5SP179, H3Y1, ENSG00000249359, PURPL, AC008825.1, PDZD2, AC022447.2, C1QTNF3, AC025754.1, SPEF2, CPLANE1, CPLANE1-AS1, EGFLAM-AS4, ENSG00000250629, RNU1-150P, ENSG00000251131, ENSG00000280159, LOC124901197, LOC101928505, PART1, ENSG00000273701, ENSG00000275634
